Set: establishment of spindle orientation (GO:0051294)
Species: Caenorhabditis elegans
Database: WormEnrichr library GO Biological Process AutoRIF Predicted zscore
Set type: genes predicted for the term from their co-expression with genes already linked to it

Genes (200):
nemp-1, cdc-48.1, zipt-7.1, R09A8.2, perm-1, wago-1, fbxa-170, memi-1, mex-5, ari-1.4, R05H10.3, F56C9.6, F26G1.1, gla-3, rpt-1, gld-3, cdc-25.1, srdf-3, T07C4.3, wdr-4, larp-5, sqv-5, W06B4.1, tbc-2, F02E8.4,
cpg-1, dnj-5, rnp-8, ZK616.5, sip-1, F56C9.3, ima-2, set-17, daf-18, atx-3, xnd-1, num-1, icp-1, picc-1, edc-3, tbp-1, gpd-1, mex-1, sumv-1, egg-6, C08F8.3, hxk-1, hop-1, plk-1, hrde-1,
cgh-1, puf-11, alg-5, acs-13, C16C8.12, wee-1.3, C27C12.3, gon-14, rme-2, F33E11.2, ent-5, oops-1, hmg-12, oma-2, trcs-1, egg-5, usp28, C27D9.1, ifet-1, puf-10, gld-1, cyb-2.1, F26F2.7, egg-4, npp-9,
C01F1.6, mip-2, C04B4.2, R04D3.3, F41G3.6, dgtr-1, cey-2, F55A11.7, mina-1, sqv-7, samp-1, pie-1, hpo-40, orc-1, eif-2A, mip-1, puf-6, har-2, zwl-1, K09E3.7, wago-4, H04D03.2, tbx-36, T22D1.5, nos-1,
rpn-1, mes-1, spn-4, tcab-1, zyg-11, cpar-1, klc-1, C50B6.3, ufd-3, neg-1, inx-22, tdc-1, lotr-1, Y65A5A.2, glp-1, F48A11.4, C50E3.5, fem-3, T12G3.6, T01C3.3, cpna-3, drp-1, gln-5, puf-7, cey-3,
abi-1, puf-3, F31F6.2, rad-54.L, rml-1, ubxn-6, ced-3, memi-3, marc-3, pgm-3, gldi-5, K12D12.5, meg-4, ntl-2.2, gyg-2, cpb-3, pgap-1, trcs-2, gex-5, crml-1, tcc-1, sun-1, wdr-5.3, F45F2.10, meg-1,
chin-1, cyb-2.2, F46B6.5, ptr-2, mex-6, puf-5, cpg-2, usip-1, sup-17, C48B4.9, B0261.7, fsn-1, skr-17, meg-2, egg-1, rga-3, deps-1, F18A1.7, F23D12.2, maph-1.2, ima-1, zif-1, rpn-5, apx-1, rcor-1,
air-1, uba-1, cbd-1, pup-2, R07B7.2, nasp-2, W05F2.3, T24D1.3, egg-3, mrp-4, era-1, gras-1, egg-2, F14D7.2, F55A12.5, mre-11, pos-1, cdc-7, F11A10.5, aka-1, memi-2, Y43E12A.3, snpc-1.2, pold-1, gpd-4
